ANXA13 (Homo sapiens): relations recorded in curated interaction databases

ANXA13 interacts with ANXA2 (IntAct/BioGRID) [PMID 26186194, 28514442, 33961781]; APBB1IP (IntAct/BioGRID) [PMID 26186194, 28514442, 33961781]; ARMC8 (BioGRID) [PMID 33961781]; ARMS2 (BioGRID) [PMID 33961781]; AXL (BioGRID) [PMID 35022314]; BCL2L12 (BioGRID) [PMID 33961781]; DCAF15 (BioGRID) [PMID 31452512]; DEFB109B (BioGRID) [PMID 33961781]; DEUP1 (IntAct/BioGRID) [PMID 26186194, 28514442, 33961781]; DTX2 (BioGRID) [PMID 35198878]; EDAR (BioGRID) [PMID 33961781]; ESR2 (BioGRID) [PMID 29509190]; EZR (BioGRID) [PMID 29568061]; GLDC (BioGRID) [PMID 34244482]; HDLBP (BioGRID) [PMID 36244648]; HRAS (BioGRID) [PMID 30442766]; KIF14 (BioGRID) [PMID 31586073]; KIFC3 (HPRD) [PMID 11581287]; KRAS (BioGRID) [PMID 30442766]; MAGEL2 (BioGRID) [PMID 34265304]; MSI2 (IntAct/BioGRID) [PMID 26186194, 28514442, 33961781]; NEDD4 (BioGRID/HPRD) [PMID 10871286]; NMT1 (BioGRID/HPRD) [PMID 1530946, 33961781]; NMT2 (BioGRID) [PMID 33961781]; NRAS (BioGRID) [PMID 30442766].
ANXA13 interacts with RAF1 (BioGRID) [PMID 36244648]; SCCPDH (BioGRID) [PMID 33961781]; SIRT3 (BioGRID) [PMID 33961781]; SRPRA (IntAct/BioGRID) [PMID 28514442, 33961781]; TUBGCP3 (IntAct/BioGRID) [PMID 26186194, 28514442]; VIRMA (BioGRID) [PMID 29507755]; YIPF3 (BioGRID) [PMID 33961781]; YWHAB (BioGRID) [PMID 36931259]; YWHAG (BioGRID) [PMID 36931259]; ZNF200 (BioGRID) [PMID 33961781].